Gene set: BL2709 (FANCD2)
Species: Homo sapiens
Database: Harmonizome dataset NURSA Protein Complexes
Set type: protein complex
Association: protein-protein complex associations by identification of protein in complex recovered using IP-MS
Measurement: protein complex by immuno-precipitation followed by mass spectrometry

Genes (112):
DLST, RBM15, ALYREF, PATL1, NUCLEOLIN, DIAPH1, U2AF1, EIF4A2, TOP2B, MTREX, MAD1L1, PGAM5, RPL8, HSPA5, F5, HNRNPU, TUBA3E, API5, LMNA, PFKP, HSPB1, SYNE1, DDX17, KDM1A, COPS7B,
KLHL7, POLDIP3, CDC73, NOLC1, PCBP3, PCBP2, TUBA1C, HSP90AB1, MYH9, HSPA6, NMI, GAR1, RFC2, UBA52, TUBB4B, RUVBL2, RPS8, RPLP0, MATR3, ACTG2, PRPF19, MSR1, KIRREL2, PUF60, TUBB,
RBBP7, FANCI, CTR9, HSPA1B, TCOF1, APLP2, PCBP1, EEF1A1, HSPA2, IQGAP1, TUBB6, DLAT, EIF4A3, WDR55, PTBP2, HSPD1, HNRNPK, HSPA8, EXOSC10, CCT2, PLEC, RBM39, SRRD, EXOSC4, TOP2A,
CDC5L, RFNG, LEO1, C4B, OR7D4, EEF1G, GTF2I, PAF1, NAT10, PRX, ADD1, DCD, SF3B3, TRIP13, FHL3, MAPKAPK2, GPR156, PARP1, TUBB2A, RPS4Y1, MTA2, CILP, NDUFAF5, DDX5, RBM25,
EEF1D, TNF, DDX39A, SKIC8, ELOA, SIRPB2, RAVER1, DDX3Y, LONP1, RPL13, PDCD10, FANCD2
